ARSA
Homo sapiens, miEAA, NPInter mature

microRNAs (7):
hsa-miR-548s, hsa-miR-182-3p, hsa-miR-3144-3p, hsa-miR-194-3p, hsa-miR-588, hsa-miR-1909-3p, hsa-miR-1291
